Organism: Rattus norvegicus
Source: Rat Genome Database disease ontology annotations
Evidence codes: ISO sequence orthology

Genes annotated directly (1):
- Ndst1 (N-deacetylase and N-sulfotransferase 1): ISO from OMIM; ISO from ClinVar PMID:25125150

Disease: autosomal recessive intellectual developmental disorder 46
An autosomal recessive intellectual developmental disorder that has material basis in homozygous mutation in the NDST1 gene on chromosome 5q33.
Identifier: DOID:0081210
Synonyms: intellectual disability, autosomal recessive 46; mental retardation, autosomal recessive 46; MRT46; NDST1-RELATED CONDITION
Parent terms: is a autosomal recessive intellectual developmental disorder
